# E2F6 (E2F transcription factor 6)

Organism: Homo sapiens
Source: ChEA3 tissue library, brain
Content: genes co-expressed with the factor in samples of this tissue

Co-expressed genes (300):
RP4-742C19.12, LRRC74A, MRPL45P1, SPCS2P3, RPN2, TPR, SPCS2, UBR1, KLHL12, MRPS23, YBX1, BNIP3P23, RPL12, RPL7A, RPL27, ZNF99, RPL10A, RPL26, DEK, AC007325.3, AC023491.1, ERAS, CROCCP1, TAS1R3, RPS24,
RPS17, COX6B1P3, SERBP1, TIPIN, RPL35, RPSAP61, RPS23, RPS20, DASS-312M4.10, RPLP1, LY6G6D, HSPE1, RPS3AP29, HMGN2P7, RPL35A, RCN1, RPL30, DADB-110M10.7, XXBAC-BPG32J3.19, ZNF652, RPL11, TXN, NUCLEOLIN, RPL22, RPL6,
RPLP2, RPLP0, H2AC17, RPL30P3, LAPTM4B, RPS3, RPS25, RPS10, RP11-345K9.3, RPL36, RP11-373E16.1, RPS21, RP4-800G7.1, AC079767.3, RPL21, CBX3, RPS18, RP11-329A14.1, RPL19, RPL23A, RPL29, RPS16, RPS27, RPL18, RPL31,
CDK5RAP2, RPS9, RPL24, RPL17, SNX3P1X, FAU, H2AC12, PABPC1, NFRKB, CIAPIN1, RPS13, H4C9, RPS12, TONSL, RPS15, H3C12, RPS5, ADGRG7, CTD-2090I13.3, SNRPF, HNRNPD, SSBP1, RPS14, PCDHA14, RPL15,
EEF1B2, RP1-288M22.1, RRM2, RPL32, RPL37, RP4-654H19.2, ATF4, CTD-2140B24.4, H1-5, RPL14, RPL27A, CCT6A, CHRAC1, MS4A12, RPL10AP6, IGF2BP1, SRSF9, RPL5, HNRNPC, RPL37A, RPL23, EIF4A1, TPT1, RPL38, FGFBP3,
SERF2, KRTAP13-4, TMA7, HNRNPM, DHFR, RPL18A, UFSP1, ANP32B, FBL, RPSA, RPL17-C18orf32, PTBP1, OR8K4P, RP11-498E11.2, SPZ1, RPL8, LYPLA1, SLC25A3, UBA52, RPS15A, CTNNAL1, DRAXIN, RPS2, PSMA6P2, RPL27AP8,
TXNDC17, RBX1, RP11-314A20.1, RPL36A, MDK, RPS4X, HMGN1, DUT, RPL28, TRMT112, PHB1, ODC1, MACROH2A2, IFITM9P, PTMA, RSL1D1, RPS7, RPS28, PRDX4, TYMS, H2AC20, PIGL, SAMD11P1, H1-4, MYBL2,
RPL12P13, CTB-63M22.1, RP11-415I12.1, RPL13, RPSAP53, LSM4, WBP11, SOX3, JPT2, MTIF3, MRTO4, SNRPD2, ZNF90, POLR2L, HINT1, H2AC11, PCNA, ATP5F1EP2, KDELR2, SNRPG, CTRB2, NACA, SRSF7, NOP56, ZNF511-PRAP1,
SNRPB, AC016739.2, RAB11FIP1, RBM3, TBCA, GTF2H2, NME2, MTRNR2L5, EI24, GYPC, CARHSP1, FNDC7, H3P36, RAN, PPP4C, TKT, H3-3A, ERH, EIF1AXP1, ELOB, NACA4P, PPP1CC, PDCD2, NES, SLBP,
HSPD1, LIMS1, CHAF1A, SOX21, RPL10, ATP5F1E, ID3, CDV3, RPS29, SEC61B, ATP5MC3, TMEM256, AGBL5, RP11-181C21.4, CENPH, RPL13A, XBP1, COMMD4, EMC6, RANBP1, TCF3, TMEM97, FAM110A, SMN2, RP11-34P13.15,
CBX1, DAMA-236L13.19, MANF, OR2Q1P, H2BC12L, PTMAP2, H1-2, HIC2, NME1, EMC8, HNRNPA3P6, GINS1, RPS19, ELAVL1, CENPV, AC107983.4, PRDX6, MRNIP, RACK1, NAP1L1, H1-3, CTC-260F20.3, PDIA4, RP11-864N7.2, RP1-154J13.3,
RP11-344N17.3, LSM6, ENY2, SRM, RNF151, OR7E155P, AC000089.3, NDUFAB1, COX7C, MYL12A, IGDCC3, CASP1P2, GLO1, NSUN2, RP11-1396O13.22, RP11-254G11.1, PSMA7, AC062016.3, TFAM, XRCC3, SNRPFP4, OR11M1P, PDAP1, TMEM147, RP11-408P14.1
